# NR2F1 (nuclear receptor subfamily 2 group F member 1)

Organism: Homo sapiens
Source: ChEA3 tissue library, circulatory
Content: genes co-expressed with the factor in samples of this tissue

Co-expressed genes (300):
QSOX1, HBBP1, AC104389.2, ASS1P6, FTLP16, PUDPP1, NKX6-1, RP11-399D15.1, HS6ST1, RP11-2G1.2, HBE1, SST, OR7E47P, GNG5P1, SGCZ, SLITRK6, MTCYBP16, PTGER1, DEFB108E, PGM5P4, TNFRSF1A, SOCS1, TRBV7-9, RP11-467I20.5, ELANE,
ADAMTS8, MASP1, RSPO1, IQSEC3, SNAP25, CH17-13I23.2, CDX1, KCNG2, SSBP3, PRRT1, SMIM43, OSR2, LTBP4, LCE2C, GSTM5, CHN1, AMBP, HBG1, RP11-144C9.1, KRT16P4, LCE2B, CALY, SCML2P1, TRBV5-8, TRIM8,
AGPAT3, TMEM190, VWA5A, SUFU, HR, IGFBP4, GCK, PRKCSH, CLIP3, FOXF1, LPCAT4, CEND1, TMEM143, NUMBL, RP11-797H7.1, TWIST2, RP11-114M1.3, SEMA4G, C22orf15, PLD3, RASL11A, CHST14, GNA11, SPON2, USP21,
FAM86FP, RHBDF1, GAPDHP26, RP11-228M15.1, ZNF703, PRKACA, LRFN3, NECTIN1, NDST2, DLGAP4, NACC1, HOXB3, GUCA1A, BDKRB2, CALM3, SPPL2B, RAET1G, PPP1R9B, GLI1, TSC22D4, WIZ, FAM234A, SEMA3B, EHD2, FGFR1,
FGFR4, SMPDL3A, EPN1, CFAP46, SLC13A2, ADAM33, ZDHHC8, CC2D1A, SCAF1, CAPNS1P1, COX6B1P2, E2F6P2, GS1-541M1.2, MTRNR2L9, RP11-390C19.1, C16orf86, RP11-5A19.5, MAPK7, RBMXL2, LRRC66, CSK, SMPD1, TCF21, SLC39A13, ATAT1,
AVPI1, CHID1, CTD-2533K21.2, EEF1A1P37, MTND6P13, NUCB1, CTDNEP1, ARSA, DAP, ROBO3, IQSEC2, ZBTB45, RAVER1, CCDC92, BAX, CCDC61, NPW, HOXB5, TBL1X, LAMP1, OR8G5, CANT1, AGPAT1, RAB5C, CLPTM1,
TRIOBP, RANBP3, ENTREP3, RP11-759A9.2, CD99, VPS9D1, PLEKHO2, RP11-421B23.2, RP11-449I17.9, MYPOP, SLC38A4, BCL3, SDF4, PLPPR3, TMEM256-PLSCR3, SCNN1D, ACAP3, MAN2B1, ATF6B, CDC42EP2, MAMLD1, GRK5, NAA60, PAK4, CLSTN1,
GAA, CD276, ZNF579, C10orf105, THAP8, HMGCLL1, GRB14, MAN2B2, CES2, SH2B1, GGN, PRRX2, TOR4A, PRYP6, AC243587.1, HMGN2P5, ARHGDIA, MOB3A, TMEM129, TWSG1, ACBD4, ENG, TNPO2, NLGN2, RP11-989E6.13,
SLC9A1, TMEM150A, EEF1A1P20, ATP13A1, AC004057.1, OCEL1, MXD4, RIPOR3, TTYH3, NECTIN2, NHERF2, CRTC1, CAMTA2, CARM1, NHLRC4, RCOR2, LRRC75B, ZNF444, SORBS3, P4HB, TMEM175, WNT5A, PGD, MRGPRF, NALF1,
CACNB3, HNRNPUL2-BSCL2, MED25, TMEM259, NEFH, SPHK2, STPG3, NDOR1, ZNF513, CD81, TMEM184B, MAPK3, ATG9B, CTC-550M4.1, SGSH, CDR2L, PCGF2, PXN, FSCN1, ZDHHC1, MAPK15, NPDC1, IL18BP, ACOT12, FHIP2B,
ANKRD35, COL13A1, RP11-589C21.1, EVA1B, IPPKP1, ANO8, CAPN5, DLST, TMPRSS6, GIPC1, IKBKG, KHSRP, TMEM214, GOLM1, TMEM115, NAGLU, PIGS, G6PC3, TMEM240, MMP25, RAD23A, RP11-579D7.8, ZBTB12, DGCR2, EEF1A1P21,
MOSPD3, ZNF710, PCDHGB7, MEN1, PHETA1, INS-IGF2, PC, MBOAT7, CST3, MLLT1, ZNF341, SLC38A10, PLPPR2, TTC36, PRCC, HCFC1R1, GPSM1, PRR12, SRC, RP5-1024G6.9, ZNRF2P2, LLPHP1, NAALADL1, COASY, LIMK1
